microRNA set: positive regulation of smoothened signaling pathway (GO:0045880)
Species: Mus musculus
Database: miEAA, GO Annotations indirect mature

microRNAs (98):
- mmu-miR-10a-5p
- mmu-miR-10b-5p
- mmu-miR-1192
- mmu-miR-1195
- mmu-miR-1199-5p
- mmu-miR-124-3p
- mmu-miR-125b-5p
- mmu-miR-126a-5p
- mmu-miR-15a-5p
- mmu-miR-17-5p
- mmu-miR-181a-5p
- mmu-miR-181b-5p
- mmu-miR-185-5p
- mmu-miR-186-5p
- mmu-miR-1896
- mmu-miR-1912-3p
- mmu-miR-1930-5p
- mmu-miR-1943-5p
- mmu-miR-1950
- mmu-miR-1958
- mmu-miR-20a-5p
- mmu-miR-210-3p
- mmu-miR-26a-5p
- mmu-miR-290a-5p
- mmu-miR-292a-5p
- mmu-miR-297a-5p
- mmu-miR-297b-3p
- mmu-miR-298-5p
- mmu-miR-29b-1-5p
- mmu-miR-3059-5p
- mmu-miR-3065-5p
- mmu-miR-3076-5p
- mmu-miR-3089-5p
- mmu-miR-3097-3p
- mmu-miR-30e-5p
- mmu-miR-3105-3p
- mmu-miR-324-3p
- mmu-miR-324-5p
- mmu-miR-326-3p
- mmu-miR-329-3p
- mmu-miR-335-3p
- mmu-miR-337-3p
- mmu-miR-339-5p
- mmu-miR-340-5p
- mmu-miR-344d-3p
- mmu-miR-344e-3p
- mmu-miR-3473a
- mmu-miR-34a-5p
- mmu-miR-362-3p
- mmu-miR-362-5p
- mmu-miR-363-5p
- mmu-miR-369-3p
- mmu-miR-370-3p
- mmu-miR-374b-5p
- mmu-miR-377-3p
- mmu-miR-410-3p
- mmu-miR-425-5p
- mmu-miR-448-5p
- mmu-miR-466a-3p
- mmu-miR-466d-3p
- mmu-miR-466d-5p
- mmu-miR-466e-3p
- mmu-miR-466f-3p
- mmu-miR-466h-5p
- mmu-miR-466i-3p
- mmu-miR-466i-5p
- mmu-miR-466j
- mmu-miR-466k
- mmu-miR-466l-3p
- mmu-miR-466l-5p
- mmu-miR-466m-5p
- mmu-miR-466n-3p
- mmu-miR-466n-5p
- mmu-miR-467g
- mmu-miR-470-5p
- mmu-miR-493-3p
- mmu-miR-495-3p
- mmu-miR-5098
- mmu-miR-5113
- mmu-miR-669a-3-3p
- mmu-miR-669a-3p
- mmu-miR-669b-5p
- mmu-miR-669f-3p
- mmu-miR-669m-3p
- mmu-miR-669m-5p
- mmu-miR-669o-3p
- mmu-miR-686
- mmu-miR-691
- mmu-miR-692
- mmu-miR-695
- mmu-miR-702-3p
- mmu-miR-709
- mmu-miR-717
- mmu-miR-741-3p
- mmu-miR-7b-5p
- mmu-miR-882
- mmu-miR-9-5p
- mmu-miR-92a-3p
